# DNA damage sensor activity

Organism: Mus musculus
Source: Gene Ontology annotations
Aspect: molecular function
Evidence codes: IBA biological aspect of ancestor; IEA electronic annotation; ISO sequence orthology; ISS sequence or structural similarity; NAS non-traceable author statement

A molecule that recognises toxic DNA structures, for example, double-strand breaks or collapsed replication forks, and initiates a signaling response.

Genes annotated directly (4):
- Rad23b (RAD23 homolog B, nucleotide excision repair protein): enables, IEA
- Xpc (xeroderma pigmentosum, complementation group C): enables, IBA; IEA
- Sirt6 (sirtuin 6): enables, ISS; IEA; ISO
- Aunip (aurora kinase A and ninein interacting protein): enables, IBA; IEA

Complexes and other annotated entities (2):
- MBD2/NuRD nucleosome remodeling and deacetylase complex: enables, NAS PMID:20693977
- MBD3/NuRD nucleosome remodeling and deacetylase complex: enables, NAS PMID:20693977

Further genes annotated to more specific terms (17):
- Dmc1 (DNA meiotic recombinase 1)
- Ercc6 (excision repair cross-complementing rodent repair deficiency, complementation group 6)
- Mlh1 (mutL homolog 1)
- Mlh3 (mutL homolog 3)
- Msh2 (mutS homolog 2)
- Msh3 (mutS homolog 3)
- Msh4 (mutS homolog 4)
- Msh5 (mutS homolog 5)
- Msh6 (mutS homolog 6)
- Pms1 (PMS1 homolog 1, mismatch repair system component)
- Pms2 (PMS1 homolog2, mismatch repair system component)
- Rad51 (RAD51 recombinase)
- Rad51b (RAD51 paralog B)
- Rad51c (RAD51 paralog C)
- Rad51d (RAD51 paralog D)
- Xrcc2 (X-ray repair complementing 2)
- Xrcc3 (X-ray repair complementing 3)

Identifier: GO:0140612
Synonyms: DNA damage sensing activity
Parent terms: is a molecular sensor activity
Child terms with annotated genes: ATP-dependent DNA damage sensor activity (17)
